Pyruvate dehydrogenase complex - pdha1 variant (PDC-S)
Drosophila melanogaster, FlyBase gene groups

Identifier: FBgg0001926
Parent terms: subgroup of Pyruvate dehydrogenase complex variants (PDC-V)

Members (7):
CG3626, Dld, muc, Pdha, Pdhb, Pdk, Pdp
